abnormal sciatic nerve morphology
Rattus norvegicus, Rat Genome Database, Mammalian Phenotype annotations

any structural anomaly of the nerve which originates in the lumbar and sacral spinal cord (L4 to S3) and supplies motor and sensory innervation to the lower extremity

Identifier: MP:0002651
Parent terms: is a abnormal spinal nerve morphology

Genes whose perturbation gives this phenotype (3):
- Lpin1 (lipin 1): PMID:21715287
- Ngly1 (N-glycanase 1): PMID:32259258
- Bckdk (branched chain ketoacid dehydrogenase kinase): PMID:27472223
